Organism: Mus musculus
Source: miEAA, GO Annotations indirect mature

microRNAs (5):
mmu-miR-19b-3p, mmu-miR-26a-5p, mmu-miR-301b-3p, mmu-miR-30e-5p, mmu-miR-541-5p

microRNA set: hydroxymethylglutaryl-CoA lyase activity (GO:0004419)
